# acetylcholine receptor activator activity

Organism: Rattus norvegicus
Source: Gene Ontology annotations
Aspect: molecular function
Evidence codes: IBA biological aspect of ancestor; IEA electronic annotation; ISO sequence orthology; ISS sequence or structural similarity

Interacting (directly or indirectly) with acetylcholine receptors such that the proportion of receptors in the active form is increased.

Genes annotated directly (3):
- Cdk5 (cyclin-dependent kinase 5): enables, ISS; ISO
- Ly6g6e (lymphocyte antigen 6 family member G6E): enables, IEA; ISO
- Slurp1 (secreted Ly6/Plaur domain containing 1): enables, IBA; IEA; ISO

Identifier: GO:0030549
Parent terms: is a signaling receptor activator activity; is a acetylcholine receptor regulator activity
